# tyrosine transport

Organism: Macaca mulatta
Source: Gene Ontology annotations
Aspect: biological process
Evidence codes: IEA electronic annotation

The directed movement of tyrosine, 2-amino-3-(4-hydroxyphenyl)propanoic acid, into, out of or within a cell, or between cells, by means of some agent such as a transporter or pore.

Genes annotated directly (3):
- SLC3A2 (solute carrier family 3 member 2): involved in, IEA
- SLC7A5 (solute carrier family 7 member 5): involved in, IEA
- SLCO3A1 (solute carrier organic anion transporter family member 3A1): involved in, IEA

Identifier: GO:0015828
Parent terms: is a aromatic amino acid transport; is a L-amino acid transport
